Organism: Caenorhabditis elegans
Source: WormBase anatomy annotations

Genes expressed here (4):
- pha-4 (Defective pharyngeal development protein 4): WBPaper00031983
- hlh-2 (Helix-loop-helix protein hlh-2): WBPaper00002826
- elt-6 (Transcription factor elt-6): WBPaper00040986; WBPaper00004833
- egl-18 (Putative transcription factor egl-18): WBPaper00004833

Genes expressed here: WBPaper00040986 (18):
B0310.2, ceh-21, ceh-36, ceh-41, dhhc-10, eef-1A.1, egl-27, glp-1, hnd-1, lin-26, mep-1, myrf-2, nhr-49, nhr-67, rad-54.L2, tbx-8, unc-130, zip-8

Structure: MSpappp
embryonic cell
Identifier: WBbt:0006260
Parent terms: is a embryonic cell
